Relations of Homo sapiens LINC00491 in curated interaction databases, through Pathway Commons

LINC00491 interacts with MTSS1 (BioGRID) [PMID 36496997].